microRNA set: GO0007163 establishment or maintenance of cell polarity
Species: Homo sapiens
Database: miEAA, miRWalk GO mature

microRNAs (57):
- hsa-let-7b-5p
- hsa-let-7e-5p
- hsa-miR-1-3p
- hsa-miR-106b-5p
- hsa-miR-124-3p
- hsa-miR-125a-5p
- hsa-miR-125b-5p
- hsa-miR-130b-3p
- hsa-miR-135a-5p
- hsa-miR-135b-5p
- hsa-miR-137-3p
- hsa-miR-148a-3p
- hsa-miR-148b-3p
- hsa-miR-155-5p
- hsa-miR-16-5p
- hsa-miR-17-5p
- hsa-miR-181a-5p
- hsa-miR-185-5p
- hsa-miR-186-5p
- hsa-miR-18a-5p
- hsa-miR-192-5p
- hsa-miR-193b-3p
- hsa-miR-195-5p
- hsa-miR-19b-3p
- hsa-miR-21-5p
- hsa-miR-210-3p
- hsa-miR-215-5p
- hsa-miR-216a-5p
- hsa-miR-222-3p
- hsa-miR-224-5p
- hsa-miR-23b-3p
- hsa-miR-26b-5p
- hsa-miR-27a-3p
- hsa-miR-296-3p
- hsa-miR-29a-3p
- hsa-miR-29b-3p
- hsa-miR-29c-3p
- hsa-mir-31
- hsa-miR-3157-5p
- hsa-miR-330-3p
- hsa-miR-335-5p
- hsa-miR-34a-5p
- hsa-miR-374b-5p
- hsa-miR-375-3p
- hsa-miR-421
- hsa-miR-483-3p
- hsa-miR-484
- hsa-miR-608
- hsa-miR-615-3p
- hsa-miR-744-5p
- hsa-miR-766-3p
- hsa-miR-769-3p
- hsa-miR-9-5p
- hsa-miR-92a-3p
- hsa-miR-93-3p
- hsa-miR-93-5p
- hsa-miR-98-5p
